Organism: Homo sapiens
Source: miEAA, NPInter mature

microRNAs (34):
hsa-miR-106a-3p hsa-miR-1249-3p hsa-miR-1257 hsa-miR-128-3p hsa-miR-130a-3p hsa-miR-130b-3p hsa-miR-142-3p hsa-miR-204-5p hsa-miR-211-5p hsa-miR-2113 hsa-miR-218-1-3p hsa-miR-27a-3p hsa-miR-27b-3p hsa-miR-29a-3p hsa-miR-301a-3p hsa-miR-301b-3p hsa-miR-3148 hsa-miR-3163 hsa-miR-323b-3p hsa-miR-338-3p hsa-miR-340-3p hsa-miR-380-3p hsa-miR-384 hsa-miR-4295 hsa-miR-4303
hsa-miR-454-3p hsa-miR-548d-3p hsa-miR-548q hsa-miR-548t-5p hsa-miR-548u hsa-miR-579-3p hsa-miR-590-3p hsa-miR-875-3p hsa-miR-921

microRNA set: POU3F2
